rno-miR-212-3p
Rattus norvegicus, miRDB v6.0

Method: targets predicted by MirTarget, scored from 50 to 100; a score above 80 is most likely real

Predicted targets, score 80 to 90 (49):
C1h6orf120, Phf20l1, Slc17a2, Tmeff1, Pnn, Tmem168, Ehhadh, Foxo3, Pdp2, Pom121, Recql4, Lsm8, Radx, Bicd2, Map3k3, Klhl11, Bnc2, Cdk13, Nmnat2, Daam1, Paqr3, Kcna6, Tjap1, Tfdp1, Slc13a3,
Tent4b, Zfyve1, Tmem164, Pdzrn4, Chchd2l2, Psma2, Nfatc2, Dhx37, Lrrfip1, Vps13a, Kdm5a, Phlda3, Setd5, Sdr16c6, Etnk1, Twist1, Pde7a, Ptbp2, Polr2j, Usp9x, Cbll1, Nlk, Grhl2, Hnrnph1

Predicted targets, score 90 to 100 (22):
- Fam167a (family with sequence similarity 167, member A)
- Phf12 (PHD finger protein 12)
- Cyp2e1 (cytochrome P450, family 2, subfamily e, polypeptide 1)
- Tut4 (terminal uridylyl transferase 4)
- Timm9 (translocase of inner mitochondrial membrane 9)
- Mycbp2 (MYC binding protein 2)
- Rras2 (RAS related 2)
- Slc6a1 (solute carrier family 6 member 1)
- Klf7 (KLF transcription factor 7)
- Nova1 (NOVA alternative splicing regulator 1)
- Degs1 (delta(4)-desaturase, sphingolipid 1)
- Chd1 (chromodomain helicase DNA binding protein 1)
- Plekhb1 (pleckstrin homology domain containing B1)
- Lemd3 (LEM domain containing 3)
- Calu (calumenin)
- Mex3c (mex-3 RNA binding family member C)
- Sox5 (SRY-box transcription factor 5)
- Mapk1 (mitogen activated protein kinase 1)
- Exoc5 (exocyst complex component 5)
- Dusp9 (dual specificity phosphatase 9)
- Med28 (mediator complex subunit 28)
- Foxp2 (forkhead box P2)
